# Focal dystonia

Organism: Homo sapiens
Source: Enrichr library Rare Diseases AutoRIF Gene Lists
Set type: genes associated with a disease
Resource: https://amp.pharm.mssm.edu/geneshot/

Genes (132):
- KMT2B (lysine methyltransferase 2B)
- CYP2D6 (cytochrome P450 family 2 subfamily D member 6 (gene/pseudogene))
- CCS (copper chaperone for superoxide dismutase)
- FBXO7 (F-box protein 7)
- ANG (angiogenin)
- WDR45 (WD repeat domain 45)
- NODAL (nodal growth differentiation factor)
- DDC (dopa decarboxylase)
- PML (PML nuclear body scaffold)
- NKX2-1 (NK2 homeobox 1)
- C7 (complement C7)
- PDC (phosducin)
- SPG11 (SPG11 vesicle trafficking associated, spatacsin)
- VIM (vimentin)
- RAN (RAN, member RAS oncogene family)
- PRKN (parkin RBR E3 ubiquitin protein ligase)
- F3 (coagulation factor III, tissue factor)
- SLC2A1 (solute carrier family 2 member 1)
- DCN (decorin)
- SLC18A2 (solute carrier family 18 member A2)
- C3 (complement C3)
- NSF (N-ethylmaleimide sensitive factor, vesicle fusing ATPase)
- MAL (mal, T cell differentiation protein (MAL blood group))
- RHO (rhodopsin)
- CBS (cystathionine beta-synthase)
- HPCA (hippocalcin)
- GNAL (G protein subunit alpha L)
- MAK (male germ cell associated kinase)
- BDNF (brain derived neurotrophic factor)
- TOR1A (torsin family 1 member A)
- G6PD (glucose-6-phosphate dehydrogenase)
- AARS1 (alanyl-tRNA synthetase 1)
- POLE (DNA polymerase epsilon, catalytic subunit)
- CRP (C-reactive protein)
- DRD5 (dopamine receptor D5)
- CTBS (chitobiase)
- PGD (phosphogluconate dehydrogenase)
- TAF1 (TATA-box binding protein associated factor 1)
- SACS (sacsin molecular chaperone)
- KCNA1 (potassium voltage-gated channel subfamily A member 1)
- C6 (complement C6)
- ADCY5 (adenylate cyclase 5)
- SGCE (sarcoglycan epsilon)
- GCDH (glutaryl-CoA dehydrogenase)
- DST (dystonin)
- GCG (glucagon)
- SERAC1 (serine active site containing 1)
- AK1 (adenylate kinase 1)
- TF (transferrin)
- LGI1 (leucine rich glioma inactivated 1)
- PINK1 (PTEN induced kinase 1)
- THAP1 (THAP domain containing 1)
- NAPB (NSF attachment protein beta)
- APOE (apolipoprotein E)
- PARK7 (Parkinsonism associated deglycase)
- PNKD (PNKD metallo-beta-lactamase domain containing)
- POMC (proopiomelanocortin)
- LIPE (lipase E, hormone sensitive type)
- ASL (argininosuccinate lyase)
- SRI (sorcin)
- HPD (4-hydroxyphenylpyruvate dioxygenase)
- PLA2G6 (phospholipase A2 group VI)
- SCN8A (sodium voltage-gated channel alpha subunit 8)
- TUBB4A (tubulin beta 4A class IVa)
- PTS (6-pyruvoyltetrahydropterin synthase)
- MARS1 (methionyl-tRNA synthetase 1)
- BOLL (boule RNA binding protein)
- OMD (osteomodulin)
- TIMM8A (translocase of inner mitochondrial membrane 8A)
- MALL (mal, T cell differentiation protein like)
- PRKCG (protein kinase C gamma)
- SPR (sepiapterin reductase)
- TOR1AIP2 (torsin 1A interacting protein 2)
- GCH1 (GTP cyclohydrolase 1)
- CA2 (carbonic anhydrase 2)
- GNAO1 (G protein subunit alpha o1)
- TLE5 (TLE family member 5, transcriptional modulator)
- HLA-DQB1 (major histocompatibility complex, class II, DQ beta 1)
- GAN (gigaxonin)
- ADM (adrenomedullin)
- ABO (ABO, alpha 1-3-N-acetylgalactosaminyltransferase and alpha 1-3-galactosyltransferase)
- ATP1A3 (ATPase Na+/K+ transporting subunit alpha 3)
- ATP13A2 (ATPase cation transporting 13A2)
- PALM (paralemmin)
- AFP (alpha fetoprotein)
- DRD2 (dopamine receptor D2)
- SMS (spermine synthase)
- CSK (C-terminal Src kinase)
- ARX (aristaless related homeobox)
- ATM (ATM serine/threonine kinase)
- C2 (complement C2)
- ANO3 (anoctamin 3)
- GDA (guanine deaminase)
- MECP2 (methyl-CpG binding protein 2)
- NAV1 (neuron navigator 1)
- PRRT2 (proline rich transmembrane protein 2)
- MOS (MOS proto-oncogene, serine/threonine kinase)
- COIL (coilin)
- HP (haptoglobin)
- ACE (angiotensin I converting enzyme)
- MSC (musculin)
- HTT (huntingtin)
- UBC (ubiquitin C)
- CIZ1 (CDKN1A interacting zinc finger protein 1)
- TYR (tyrosinase)
- TOR1B (torsin family 1 member B)
- FTL (ferritin light chain)
- COL6A3 (collagen type VI alpha 3 chain)
- VIP (vasoactive intestinal peptide)
- ATP7A (ATPase copper transporting alpha)
- BCR (BCR activator of RhoGEF and GTPase)
- CACNA1B (calcium voltage-gated channel subunit alpha1 B)
- DBH (dopamine beta-hydroxylase)
- CAST (calpastatin)
- CHRNA4 (cholinergic receptor nicotinic alpha 4 subunit)
- SLC6A3 (solute carrier family 6 member 3)
- PRKRA (protein activator of interferon induced protein kinase EIF2AK2)
- GPI (glucose-6-phosphate isomerase)
- DMD (dystrophin)
- POLI (DNA polymerase iota)
- PANK2 (pantothenate kinase 2)
- CACNA1A (calcium voltage-gated channel subunit alpha1 A)
- MVD (mevalonate diphosphate decarboxylase)
- ATCAY (ATCAY kinesin light chain interacting caytaxin)
- NUCLEOLIN (nucleolin multifunctional protein)
- C5 (complement C5)
- CIT (citron rho-interacting serine/threonine kinase)
- ARC (activity regulated cytoskeleton associated protein)
- BAD (BCL2 associated agonist of cell death)
- KY (kyphoscoliosis peptidase)
- NMS (neuromedin S)
- HSPA8 (heat shock protein family A (Hsp70) member 8)
